Gene set: dp1
Species: Homo sapiens
Database: Harmonizome dataset GeneRIF Biological Term Annotations
Set type: biological term
Association: gene-biological term associations from literature-supported statements describing functions of genes
Measurement: association by literature curation

Genes (10):
- CDKN2A (cyclin dependent kinase inhibitor 2A)
- CREB1 (cAMP responsive element binding protein 1)
- E2F1 (E2F transcription factor 1)
- E2F6 (E2F transcription factor 6)
- MUC5B (mucin 5B, oligomeric mucus/gel-forming)
- PTGDR (prostaglandin D2 receptor)
- PTGDS (prostaglandin D2 synthase)
- RPS6KA1 (ribosomal protein S6 kinase A1)
- SOCS3 (suppressor of cytokine signaling 3)
- TFDP1 (transcription factor Dp-1)
